Organism: Homo sapiens
Source: Harmonizome dataset Pathway Commons Protein-Protein Interactions
Set type: interacting protein
Association: protein-protein associations from low-throughput or high-throughput protein-protein interaction data
Measurement: association by data aggregation

Genes (47):
ABCC4, ADGRL4, ATP1B3, ATP6V0A2, BSG, CD40, CD47, CD59, CD63, CLDND1, EMP1, EMP3, FAP, GLMP, HGSNAT, ICAM2, IL13RA2, LAMP1, LAMP2, LNPEP, MPZL1, MPZL2, NFKB1, NPC1, NPTN,
PACC1, PLPP2, PRNP, PTPRJ, SCARB2, SGTA, SLC11A2, SLC12A2, SLC15A4, SLC29A1, SLC36A4, SLC3A2, SLC43A3, SLC46A1, SLC7A1, SLC9A7, SLCO3A1, SYPL1, TFRC, TMEM181, TMEM87A, TSPAN3

Gene set: SPPL2A
signal peptide peptidase like 2A. This gene encodes a member of the GXGD family of aspartic proteases, which are transmembrane proteins with two conserved catalytic motifs localized within the membrane-spanning regions, as well as a member of the signal peptide peptidase-like protease (SPPL) family. This protein is expressed in all major adult human tissues and localizes to late endosomal compartments and lysosomal membranes. A pseudogene of this gene also lies on chromosome 15. [provided by RefSeq, Feb 2012] (NCBI Entrez Gene Database, 84888)
Link: http://www.ncbi.nlm.nih.gov/gene/84888
